cell adhesion molecule binding
Gallus gallus, Gene Ontology annotations

Binding to a cell adhesion molecule.

Identifier: GO:0050839
Synonyms: CAM binding
Parent terms: is a protein binding
Child terms with annotated genes: integrin binding (78); cadherin binding (51); cell adhesion mediator activity (48)
Aspect: molecular function
Evidence codes: IBA biological aspect of ancestor; IEA electronic annotation; IPI physical interaction; ISS sequence or structural similarity

Genes annotated directly (4):
- CNTN2 (contactin 2): enables, IPI with NRCAM PMID:7490283; IPI with UniProtKB:Q90933 PMID:7490283
- FGB (fibrinogen beta chain): contributes to, IEA
- NRCAM (neuronal cell adhesion molecule): enables, IPI with CNTN2 PMID:7490283; IPI with NRCAM PMID:7490283
- TENM2 (teneurin transmembrane protein 2): enables, ISS

Genes annotated directly: enables, IBA (49):
A0A8V0YHX4, CDHR1, A0A8V0YEJ4, PCDH19, PTPN11, A0A8V0YHQ9, PCDH17, ADAM8, FAT4, PCDH18, CD226, A0A8V0Y969, POSTN, PCDH12, RDX, TGFBI, PCDH11X, A0A8V0Y9A2, LOC121106708, KIRREL1, A0A8V0Y8G2, PCDH15, A0A8V0YC21, HSPG2, TJP1,
VSIG10, A0A8V0YBQ5, PCDH1, CADNL, A0A8V0Y9R8, A0A8V0Y4J3, PCDH7, A0A8V0YMH8, A0A8V0Y376, PCDH8, LOC768760, A0A8V0Y4Q0, PCDH9, A0A8V0Y963, A0A8V0Y9I1, PCDH20, LOC100859022, A0A8V0Y9J7, TJP2, LOC121106719, OPCML, TJP3, PCDH10, KIRREL3

Genes annotated directly: enables, IBA; IEA (4):
- MSN (moesin)
- EZR (ezrin)
- TSTD1 (thiosulfate sulfurtransferase like domain containing 1)
- CDHR2 (cadherin related family member 2)

Genes annotated directly: enables, IEA (15):
- CDH1 (cadherin 1)
- NECTIN3 (nectin cell adhesion molecule 3)
- ITGB3 (integrin subunit beta 3)
- ITGB2 (integrin subunit beta 2)
- PKP3 (plakophilin 3)
- ITGB1 (integrin subunit beta 1)
- CPE (carboxypeptidase E)
- PTPN6 (protein tyrosine phosphatase non-receptor type 6)
- LOC107049666 (integrin beta-7-like)
- LRRC4C (leucine rich repeat containing 4C)
- NECTIN1 (nectin cell adhesion molecule 1)
- JUP (junction plakoglobin)
- FGG (fibrinogen gamma chain)
- ITGA4 (integrin subunit alpha 4)
- DSG2 (desmoglein 2)

Further genes annotated to more specific terms (151):
SVEP1, KDR, CD47, ITGB6, P4HB, MYH9, CDH5, CDH15, ADAM17, GLDN, PPP1CA, THBS1, PTK2, OBSCN, ITGA11, CDH7, CNTN6, CD9, CDH20, FAP, CD200L, CYR61, ITGA1, NF2L, CCN3,
ITGA2B, LRP12, CDH2, CDH10, CLSTN1, NPNT, COL4A3, PROM1, TRPC4, TSPAN4, SPP1, BMPR2, NINJ1, UTRN, PTPRB, TNN, A0A8V0ZI40, CDHR5, FERMT1, OLFM4, FGF1, IGF2, FBLN5, CTNNA2, SRC,
ROBO4, CDH3, PRTG, CDH9, PKP1, WISP1, CDH11, LOC101750739, CDH6, FERMT2, CD151, TNC, MIP, L1CAM, CDH19, PTPRT, FERMT3, TMIGD1, CD200, ITGB1BP1, GPNMB, CALR, CDH17, S1PR2, NFASC,
LOC101750972, CDH22, CTNNA1, FGF2, A0A8V0X3V8, ITGAV, MADCAM1, EPCAM, NRG1, CNTN1, TLN1, IGF1, CNTN4, CDH4, CTNNB1, TLN2, JAM3, CD81, PTPRZ1, FRMD5, FBN1, IGSF9, JAM2, PSEN1, LGALS8,
SLC6A4, CDH12, WISP2, PKP2, CTNNA3, CTGFL, LOC770026, BSG, LOC414835, CLSTN3, DAG1, VCAM1, NEXN, NF2, ITGB5, NDRG1, CDH13, ITGB4, ARVCF, CLDN19, ADAM9, ATVR1, DSCAML1, ITGBL1, NISCH,
VWF, THY1, RPSA2, EMP2, TBC1D2, CDH8, ANXA7, ESAM, NINJ2, ITGA2, VCL, ILK, PTPN2, ANGPTL3, CTNNAL1, MMP24, CTNND1, FN1, SEMA7A, P2RX4, MFGE8, NPTN, PTPRO, LAMB1, COL16A1,
LAMA5
